HP_LATERAL_VENTRICLE_DILATATION
Homo sapiens, MSigDB 2026.2.Hs, Human Phenotype Ontology

Lateral ventricle dilatation

Exact source: HP:0006956

Members (106):
- TNFRSF11A (TNF receptor superfamily member 11a)
- NEK1 (NIMA related kinase 1)
- TTC5 (tetratricopeptide repeat domain 5)
- CLCN3 (Cl-/H+ antiporter 3)
- KMT2D (lysine methyltransferase 2D)
- MAPKAPK5 (MAPK activated protein kinase 5)
- KDM2B (lysine demethylase 2B)
- PIGA (phosphatidylinositol glycan anchor biosynthesis class A)
- TAF8 (TATA-box binding protein associated factor 8)
- GAN (gigaxonin)
- GRN (granulin precursor)
- GCDH (glutaryl-CoA dehydrogenase)
- RAB3GAP1 (RAB3 GTPase activating protein catalytic subunit 1)
- PSAT1 (phosphoserine aminotransferase 1)
- NAA80 (N-alpha-acetyltransferase 80, NatH catalytic subunit)
- SATB1 (SATB homeobox 1)
- GTF3C3 (general transcription factor IIIC subunit 3)
- CCDC174 (coiled-coil domain containing 174)
- CLTC (clathrin heavy chain)
- YY1 (YY1 transcription factor)
- ZIC1 (Zic family zinc finger 1)
- HS6ST2 (heparan sulfate 6-O-sulfotransferase 2)
- ALG2 (ALG2 alpha-1,3/1,6-mannosyltransferase)
- PPP2R5D (protein phosphatase 2 regulatory subunit B'delta)
- COG5 (component of oligomeric golgi complex 5)
- KLHL15 (kelch like family member 15)
- ADNP (activity dependent neuroprotector homeobox)
- EBF3 (EBF transcription factor 3)
- EML1 (EMAP like 1)
- KDM6A (lysine demethylase 6A)
- PUS3 (pseudouridine synthase 3)
- DTYMK (deoxythymidylate kinase)
- WARS2 (tryptophanyl tRNA synthetase 2, mitochondrial)
- YIPF5 (Yip1 domain family member 5)
- GLUL (glutamate-ammonia ligase)
- KCTD1 (potassium channel tetramerization domain containing 1)
- NOTCH3 (notch receptor 3)
- COASY (Coenzyme A synthase)
- MED25 (mediator complex subunit 25)
- SPG11 (SPG11 vesicle trafficking associated, spatacsin)
- DOCK6 (dedicator of cytokinesis 6)
- LIPT2 (lipoyl(octanoyl) transferase 2)
- PDHA1 (pyruvate dehydrogenase E1 subunit alpha 1)
- ALDH3A2 (aldehyde dehydrogenase 3 family member A2)
- EIF2B5 (eukaryotic translation initiation factor 2B subunit epsilon)
- KIAA0753 (KIAA0753)
- TYROBP (transmembrane immune signaling adaptor TYROBP)
- MEF2C (myocyte enhancer factor 2C)
- KIAA0586 (KIAA0586)
- RNU7-1 (RNA, U7 small nuclear 1)
- LARGE1 (LARGE xylosyl- and glucuronyltransferase 1)
- SLC35A2 (solute carrier family 35 member A2)
- TMEM63B (transmembrane protein 63B)
- RNU6ATAC (RNA, U6atac small nuclear)
- MTHFS (methenyltetrahydrofolate synthetase)
- TUBB2B (tubulin beta 2B class IIb)
- NSD1 (nuclear receptor binding SET domain protein 1)
- ALDH6A1 (aldehyde dehydrogenase 6 family member A1)
- COG1 (component of oligomeric golgi complex 1)
- ATP6AP2 (ATPase H+ transporting accessory protein 2)
- SMAD2 (SMAD family member 2)
- DCX (doublecortin)
- ZIC2 (Zic family zinc finger 2)
- FBXW11 (F-box and WD repeat domain containing 11)
- RBMX (RNA binding motif protein X-linked)
- PTPN23 (protein tyrosine phosphatase non-receptor type 23)
- CUX1 (cut like homeobox 1)
- BICD2 (BICD cargo adaptor 2)
- NFIX (nuclear factor I X)
- RAC1 (Rac family small GTPase 1)
- CSPP1 (centrosome and spindle pole associated protein 1)
- D2HGDH (D-2-hydroxyglutarate dehydrogenase)
- VRK1 (VRK serine/threonine kinase 1)
- PTPMT1 (protein tyrosine phosphatase mitochondrial 1)
- NDUFB11 (NADH:ubiquinone oxidoreductase subunit B11)
- VPS51 (VPS51 subunit of GARP complex)
- AHI1 (Abelson helper integration site 1)
- IFT56 (intraflagellar transport 56)
- LONP1 (lon peptidase 1, mitochondrial)
- PGAP3 (post-GPI attachment to proteins phospholipase 3)
- AARS2 (alanyl-tRNA synthetase 2, mitochondrial)
- TUBB3 (tubulin beta 3 class III)
- GRIN1 (glutamate ionotropic receptor NMDA type subunit 1)
- MDGA2 (MAM domain containing glycosylphosphatidylinositol anchor 2)
- SMG9 (SMG9 nonsense mediated mRNA decay factor)
- EZH2 (enhancer of zeste 2 polycomb repressive complex 2 subunit)
- KIDINS220 (kinase D interacting substrate 220)
- ZRSR2 (zinc finger CCCH-type, RNA binding motif and serine/arginine rich 2)
- RNU4ATAC (RNA, U4atac small nuclear)
- SON (SON DNA and RNA binding protein)
- SNRPN (small nuclear ribonucleoprotein polypeptide N)
- SRPK3 (SRSF protein kinase 3)
- ASPM (assembly factor for spindle microtubules)
- TAOK1 (TAO kinase 1)
- ODC1 (ornithine decarboxylase 1)
- TREM2 (triggering receptor expressed on myeloid cells 2)
- TMEM147 (transmembrane protein 147)
- SPRED2 (sprouty related EVH1 domain containing 2)
- USP18 (ubiquitin specific peptidase 18)
- ZEB2 (zinc finger E-box binding homeobox 2)
- ASXL3 (ASXL transcriptional regulator 3)
- GFM2 (GTP dependent ribosome recycling factor mitochondrial GFM2)
- ESAM (endothelial cell adhesion molecule)
- SNAPIN (SNAP associated protein)
- VPS13A (vacuolar protein sorting 13 homolog A)
- KCNJ6 (potassium inwardly rectifying channel subfamily J member 6)
